KIAA1429
Homo sapiens, miEAA, NPInter precursor

microRNAs (4):
hsa-mir-107 hsa-mir-320a hsa-mir-98 hsa-mir-6838
